Organism: Homo sapiens
Source: GenCC gene-disease validity submissions

Genes (1):
- AGO1 (argonaute RISC component 1): strong (autosomal dominant, Ambry Genetics); strong (autosomal dominant, Labcorp Genetics (formerly Invitae)) PMID:23020937 PMID:25271087; strong (autosomal dominant, G2P) PMID:35060114; strong (autosomal dominant, PanelApp Australia) PMID:22495306 PMID:23020937

Disease: neurodevelopmental disorder with language delay and behavioral abnormalities, with or without seizures
Identifier: MONDO:0859531
